Organism: Arabidopsis thaliana
Source: miEAA, miRBase Seed family mature

microRNAs (1):
- ath-miR169f-3p

microRNA set: CAAGUUG
